GO term: voltage-gated sodium channel activity
Species: Macaca mulatta
Database: Gene Ontology annotations
Description: Enables the transmembrane transfer of a sodium ion by a voltage-gated channel. A voltage-gated channel is a channel whose open state is dependent on the voltage across the membrane in which it is embedded.
Identifier: GO:0005248
Synonyms: voltage gated sodium channel activity; voltage-dependent sodium channel activity; voltage-gated sodium ion channel activity; voltage-sensitive sodium channel
Parent terms: is a sodium channel activity
Child terms with annotated genes: voltage-gated sodium channel activity involved in cardiac muscle cell action potential (5)
Aspect: molecular function
Evidence codes: IBA biological aspect of ancestor; IEA electronic annotation

Genes annotated directly (6):
- CACNA1G (calcium voltage-gated channel subunit alpha1 G): enables, IBA
- CACNA1H (calcium voltage-gated channel subunit alpha1 H): enables, IBA
- CACNA1I (calcium voltage-gated channel subunit alpha1 I): enables, IBA
- PKD2 (polycystin 2, transient receptor potential cation channel): enables, IBA; IEA
- SCN11A (sodium voltage-gated channel alpha subunit 11): enables, IBA; IEA
- SCN1A (sodium voltage-gated channel alpha subunit 1): enables, IBA; IEA

Genes annotated directly: enables, IEA; IBA (5):
- SCN9A (sodium voltage-gated channel alpha subunit 9)
- SCN3A (sodium voltage-gated channel alpha subunit 3)
- SCN4A (sodium voltage-gated channel alpha subunit 4)
- SCN2A (sodium voltage-gated channel alpha subunit 2)
- SCN8A (sodium voltage-gated channel alpha subunit 8)

Genes annotated directly: enables, IEA (10):
HCN1, HCN2, HCN3, HCN4, NALCN, SCN10A, SCN4B, SCN5A, TMEM43, TPCN1

Further genes annotated to more specific terms (2):
- SCN3B (sodium voltage-gated channel beta subunit 3)
- SCN2B (sodium voltage-gated channel beta subunit 2)
